# acyl-CoA metabolic process

Organism: Candidozyma auris
Source: Gene Ontology annotations
Aspect: biological process
Evidence codes: IEA electronic annotation

The chemical reactions and pathways involving acyl-CoA, any derivative of coenzyme A in which the sulfhydryl group is in thiolester linkage with an acyl group.

Genes annotated directly (3):
- B9J08_003185: acts upstream of or within, IEA
- B9J08_003186: acts upstream of or within, IEA
- B9J08_003187: acts upstream of or within, IEA

Further genes annotated to more specific terms (9):
- B9J08_003365
- CJI97_004749
- HMG1 (hydroxymethylglutaryl-CoA reductase (NADPH) HMG1)
- B9J08_003998
- CJI97_003440
- B9J08_001266
- CJI97_004025
- B9J08_002098
- B9J08_004500

Identifier: GO:0006637
Synonyms: acyl-CoA metabolism
Parent terms: is a nucleoside phosphate metabolic process; is a sulfur compound metabolic process; is a purine-containing compound metabolic process
Child terms with annotated genes: acetyl-CoA metabolic process (9); acyl-CoA biosynthetic process (5)
